Disease: Charcot-Marie-Tooth disease type 1F
Species: Homo sapiens
Database: Rat Genome Database disease ontology annotations
Description: A Charcot-Marie-Tooth disease type 1 that has material basis in mutation in the NEFL gene.
Identifier: DOID:0110149
Synonyms: Charcot-Marie-Tooth disease, demyelinating, type 1F; Charcot-Marie-Tooth neuropathy, type 1F; CMT 1F; CMT1F
Parent terms: is a Charcot-Marie-Tooth disease type 1; is a autosomal dominant disease; is a autosomal recessive disease
Evidence codes: EXP inferred from experiment; IAGP association of genotype and phenotype

Genes annotated directly (1):
- NEFL (neurofilament light chain): EXP from CTD; IAGP from ClinVar; IAGP from OMIM; 7 more
